Organism: Homo sapiens
Source: Harmonizome dataset GO Biological Process Annotations 2015
Set type: biological process

Genes (27):
- ANAPC1 (anaphase promoting complex subunit 1)
- ANAPC10 (anaphase promoting complex subunit 10)
- ANAPC11 (anaphase promoting complex subunit 11)
- ANAPC13 (anaphase promoting complex subunit 13)
- ANAPC2 (anaphase promoting complex subunit 2)
- ANAPC4 (anaphase promoting complex subunit 4)
- ANAPC5 (anaphase promoting complex subunit 5)
- ANAPC7 (anaphase promoting complex subunit 7)
- CDC16 (cell division cycle 16)
- CDC23 (cell division cycle 23)
- CDC26 (cell division cycle 26)
- CDC27 (cell division cycle 27)
- FZR1 (fizzy and cell division cycle 20 related 1)
- PRKN (parkin RBR E3 ubiquitin protein ligase)
- RNF4 (ring finger protein 4)
- UBE2A (ubiquitin conjugating enzyme E2 A)
- UBE2B (ubiquitin conjugating enzyme E2 B)
- UBE2C (ubiquitin conjugating enzyme E2 C)
- UBE2D3 (ubiquitin conjugating enzyme E2 D3)
- UBE2D4 (ubiquitin conjugating enzyme E2 D4)
- UBE2E2 (ubiquitin conjugating enzyme E2 E2)
- UBE2E3 (ubiquitin conjugating enzyme E2 E3)
- UBE2H (ubiquitin conjugating enzyme E2 H)
- UBE2L3 (ubiquitin conjugating enzyme E2 L3)
- UBE2S (ubiquitin conjugating enzyme E2 S)
- UBE2T (ubiquitin conjugating enzyme E2 T)
- UBE2W (ubiquitin conjugating enzyme E2 W)

Gene set: protein k11-linked ubiquitination
A protein ubiquitination process in which ubiquitin monomers are attached to a protein, and then ubiquitin polymers are formed by linkages between lysine residues at position 11 of the ubiquitin monomers. K11-linked polyubiquitination targets the substrate protein for degradation. The anaphase-promoting complex promotes the degradation of mitotic regulators by assembling K11-linked polyubiquitin chains. (Gene Ontology, GO_0070979)
Link: http://amigo.geneontology.org/amigo/term/GO:0070979
